# synpolydactyly

Organism: Danio rerio
Source: Alliance of Genome Resources disease annotations
Evidence codes: IEA electronic annotation

A syndactyly characterized by an increased number of digits; often a result of a mutation in the HOXD13 gene.

Associated genes (1):
- hoxd13a (homeobox D13a): implicated via orthology, IEA based on HOXD13 (Hsa), Hoxd13 (Mmu); IEA based on HOXD13 (Hsa)

Identifier: DOID:0060242
Synonyms: syndactyly type 2
Parent terms: is a syndactyly
